Canine adenovirus 1 strain RI261: curated Gene Ontology annotations
Source: UniProt-GOA
Evidence codes: ISS sequence or structural similarity

symbiont-mediated perturbation of host ubiquitin-like protein modification (biological process, GO:0039648)
- Q96679 (E1B 55 kDa protein): involved in, ISS

viral translational shunt (biological process, GO:0039704)
- L4 (Shutoff protein): involved in, ISS

ubiquitin-like ligase-substrate adaptor activity (molecular function, GO:1990756)
- Q96679: enables, ISS

host cell cytoplasm (cellular component, GO:0030430)
- Q96679: located in, ISS; is active in, ISS
- Q96690 (Early E4 31 kDa protein): located in, ISS

host cell nucleus (cellular component, GO:0042025)
- Q96676 (Early E1A protein): located in, ISS
- Q96679: located in, ISS
- L1 (Pre-hexon-linking protein IIIa): located in, ISS
- Q96690: located in, ISS
